Organism: Rattus norvegicus
Source: Alliance of Genome Resources disease annotations
Evidence codes: IEA electronic annotation

Associated genes (10):
- Myh13 (myosin heavy chain 13): implicated via orthology, IEA based on Mhc (Dme)
- Myh4 (myosin heavy chain 4): implicated via orthology, IEA based on Mhc (Dme)
- Dysf (dysferlin): implicated via orthology, IEA based on Dysf (Mmu)
- Myh3 (myosin heavy chain 3): implicated via orthology, IEA based on Mhc (Dme)
- Myh7b (myosin heavy chain 7B): implicated via orthology, IEA based on Mhc (Dme)
- Dnajb4 (DnaJ heat shock protein family (Hsp40) member B4): implicated via orthology, IEA based on Dnajb4 (Mmu)
- Ldb3 (LIM domain binding 3): implicated via orthology, IEA based on LDB3 (Hsa)
- Myh7 (myosin heavy chain 7): implicated via orthology, IEA based on Mhc (Dme)
- Myh15 (myosin, heavy chain 15): implicated via orthology, IEA based on Mhc (Dme)
- Myh6 (myosin heavy chain 6): implicated via orthology, IEA based on Mhc (Dme)

Further genes annotated to more specific terms (11):
- Ano5 (anoctamin 5)
- Asah1 (N-acylsphingosine amidohydrolase 1)
- Cav3 (caveolin 3)
- Flna (filamin A)
- Flnb (filamin B)
- Flnc (filamin C)
- Gne (glucosamine (UDP-N-acetyl)-2-epimerase/N-acetylmannosamine kinase)
- Hnrnpa1 (heterogeneous nuclear ribonucleoprotein A1)
- Matr3 (matrin 3)
- Sqstm1 (sequestosome 1)
- Ttn (titin)

Disease: distal myopathy
A muscular dystrophy that is characterized by predominant weakness and atrophy beginning in the feet and/or hands.
Identifier: DOID:11720
Synonyms: distal muscle weakness; distal muscular dystrophies; distal muscular dystrophy; distal myopathy, early-onset, autosomal dominant; distal myopathy, late hereditary; distal myopathy, Markesbery Griggs type
Parent terms: is a muscular dystrophy
Child terms with annotated genes: amyotrophic lateral sclerosis type 21 (1); distal myopathy 1 (1); Miyoshi muscular dystrophy (2); GNE myopathy (1); distal myopathy with rimmed vacuoles (1); tibial muscular dystrophy (1); distal myopathy with anterior tibial onset (1); myofibrillar myopathy 9 (1); distal myopathy 3 (1); distal myopathy 4 (3); distal myopathy Tateyama type (1); spinal muscular atrophy with progressive myoclonic epilepsy (1)
